Gene list: mir506
Organism: Homo sapiens
Source: Harmonizome dataset GeneRIF Biological Term Annotations
Set type: biological term
Association: gene-biological term associations from literature-supported statements describing functions of genes
Measurement: association by literature curation
microRNA 506. microRNAs (miRNAs) are short (20-24 nt) non-coding RNAs that are involved in post-transcriptional regulation of gene expression in multicellular organisms by affecting both the stability and translation of mRNAs. miRNAs are transcribed by RNA polymerase II as part of capped and polyadenylated primary transcripts (pri-miRNAs) that can be either protein-coding or non-coding. The primary transcript is cleaved by the Drosha ribonuclease III enzyme to produce an approximately 70-nt stem-loop precursor miRNA (pre-miRNA), which is further cleaved by the cytoplasmic Dicer ribonuclease to generate the mature miRNA and antisense miRNA star (miRNA*) products. The mature miRNA is incorporated into a RNA-induced silencing complex (RISC), which recognizes target mRNAs through imperfect base pairing with the miRNA and most commonly results in translational inhibition or destabilization of the target mRNA. The RefSeq represents the predicted microRNA stem-loop. [provided by RefSeq, Sep 2009] (NCBI Entrez Gene Database, 574511)

Genes (8):
CDK4 CDK6 FOXM1 ITPR3 MIR506 RELA SLC4A2 TP53
